Stem-like CD8+ T cell, Spleen
Mus musculus, CellMarker 2.0

Papers: Helpless Priming Sends CD8+ T Cells on the Road to Exhaustion. Frontiers in immunology 2020 (PMID 33123174) | Intravenous nanoparticle vaccination generates stem-like TCF1 + neoantigen-specific CD8 + T cells. Nature immunology 2020 (PMID 33139915)
Tissue: Spleen
Condition: normal

Marker genes (6):
- Ctla4 (cytotoxic T-lymphocyte-associated protein 4): experiment (PMID 33139915)
- Pdcd1 (programmed cell death 1): reported as PD-1; experiment (PMID 33123174)
- Slamf6 (SLAM family member 6): experiment (PMID 33139915)
- Tcf7 (transcription factor 7, T cell specific): experiment (PMID 33139915)
- Tox (thymocyte selection-associated high mobility group box): experiment (PMID 33139915)
- Xcl1 (chemokine (C motif) ligand 1): experiment (PMID 33139915)
